Organism: Homo sapiens
Source: Alliance of Genome Resources disease annotations
Evidence codes: IAGP association of genotype and phenotype; IEA electronic annotation; IEP expression pattern

Associated genes (12):
- ATM (ATM serine/threonine kinase): marker, IEP PMID:29928356; IEP PMID:18288488
- AXIN2 (axin 2): marker, IEP PMID:28939076
- BCL2 (BCL2 apoptosis regulator): marker via orthology, IEA based on Bcl2 (Rno)
- CDKN1A (cyclin dependent kinase inhibitor 1A): implicated, IAGP PMID:10873097 | marker, IEP PMID:10873097
- ERCC2 (ERCC excision repair 2, TFIIH core complex helicase subunit): implicated, IAGP PMID:17290401
- GSTM1 (glutathione S-transferase mu 1): implicated, IAGP PMID:18507060
- GSTT1 (glutathione S-transferase theta 1): implicated, IAGP PMID:18507060
- H2AX (H2A.X variant histone): marker, IEP PMID:29928356
- NAT2 (N-acetyltransferase 2): implicated, IAGP PMID:17290401
- SNAI1 (snail family transcriptional repressor 1): marker, IEP PMID:28939076
- TP53 (tumor protein p53): marker, IEP PMID:23776093 | marker via orthology, IEA based on Tp53 (Rno)
- XRCC1 (X-ray repair cross complementing 1): implicated, IAGP PMID:17290401

Disease: oral mucosa leukoplakia
A mouth disease that is characterized by a white patch or plaque that develops in the oral cavity and is strongly associated with smoking.
Identifier: DOID:9655
Synonyms: Keratosis, Oral; mouth mucous membrane leukoplakia; Oral Leukokeratoses; Oral Leukokeratosis; Oral Leukoplakia; Oral Leukoplakias
Parent terms: is a mouth disease; is a Leukoplakia; is a Mouth Neoplasms
